cytosolic tRNA wobble base thiouridylase complex
Candida parapsilosis CDC317, Gene Ontology annotations

A complex of two proteins involved in the thiolation of uridine 34 (U34) of tRNAs decoding two-family box triplets.

Identifier: GO:0002144
Parent terms: is a intracellular protein-containing complex; is a sulfurtransferase complex
Aspect: cellular component
Evidence codes: IEA electronic annotation

Genes annotated directly (2):
- CPAR2_401000 (uncharacterized protein): part of, IEA
- NCS2 (Ncs2p): part of, IEA
